Organism: Homo sapiens
Source: Harmonizome dataset DISEASES Text-mining Gene-Disease Association Evidence Scores
Set type: disease
Association: gene-disease associations from automated text-mining of biomedical literature
Measurement: association by text-mining

Genes (1644):
IGF1, PAFAH1B1, SST, TMEM54, SHH, GHRH, INSL3, ASPM, GLI3, MCPH1, ZIC2, CA5B, MSX1, IRF6, DCX, TBX1, TRH, CHD7, GATA4, SIX3, PTER, PRL, TBX5, GHR, CDK5RAP2,
GNRH1, AFP, TGFB3, SMCP, NKX2-5, LMBR1, MKKS, BMP4, CPAP, TBX22, INS, RXFP2, MAMLD1, WDR62, MTHFR, HOXD13, FGF8, FLNA, ZFPM2, EVC, FGF10, AR, GH1, RELN, ARX,
BBS1, ZIC3, POMC, MNX1, TRIM21, PFAS, IGFBP3, NECTIN1, GNAS, GLI2, PTCH1, STIL, MKS1, TFAP2A, NOTCH1, NDEL1, BBS4, TGFA, FOXE1, AIP, MSX2, ROR2, TBX20, ARFGEF2, ZP2,
IHH, GDF5, TUBB2B, PAX3, EVC2, TUBA1A, SRD5A2, NBN, VAX1, YWHAE, COL2A1, SRY, CRELD1, WNT9B, NOG, HAND2, FGFR2, FOXG1, NDE1, PTPN11, INVS, BBS2, FKTN, TMEM216, SATB2,
TP63, TCOF1, DHCR7, PAX6, POMT1, FGFR1, PAX2, CEP152, CNTLN, PAX9, GDF1, SSTR5, PQBP1, GATA6, HOXA13, GRHL3, NR5A1, GDF6, MECP2, PITX2, KLF10, POMGNT1, SOX9, CRISPLD2, TSEN54,
CDON, AMH, PCNT, NUDC, HIRA, TTC8, MECOM, BARX1, TBX4, PHF8, DLX5, MTR, TEF, BBS12, TBX3, BBS7, TFAP2B, ZBTB18, SSTR2, ADO, TMEM67, SALL1, NPPA, CKAP2, VAX2,
BMPR1A, DYNC2H1, NODAL, VANGL2, MEN1, UBE3A, IFT80, MTRR, NANS, ALX4, TGIF2, APPL1, DNAH5, OTX2, PHGDH, DLX6, ARL6, TGFB1, EMX2, CFC1, ISL1, OFD1, ARHGAP29, CITED2, POMT2,
GHDC, GJA1, CHRD, DAG1, NR2F2, ANOS1, PLA2G7, SHOC2, SLC2A1, JAG1, BBS10, DISP1, CEP290, BMP2, PITX1, HRAS, HOXA10, WNT3, MTHFD1, CLPTM1, BMPR1B, ZIC5, TBX10, NIPBL, BCL3,
GLI1, TGIF1, BMP7, BBS5, ZIC1, CC2D2A, B3GLCT, ALDH1A2, GABRB3, DCLK1, ACHE, CASK, STRA6, MEF2C, DNAI1, FGF4, TRPV6, PROKR2, RARS2, PRKAR1A, MED13L, EN2, CDKL5, TGFBR1, RO60,
HOXA2, TGFBR2, SOS1, WNT1, SPATA4, ZEB2, TNNI3, VRK1, MYH6, HOXD11, HOXD12, SOX3, PAX1, CLPTM1L, FKRP, LIG4, SCN5A, DNAJB13, GCG, HAND1, SNX8, SELENOH, TBR1, IGF2, NPBWR2,
RMND5A, FGF19, EFTUD2, HMOX2, CEP135, TBX2, CYP26A1, HESX1, TSEN34, GJA5, EFNB1, SCRIB, PTH, ADGRG1, COX20, MCM8, AHR, LHX8, CRIPTO, FGFR3, WT1, C2CD3, DCTN1, TWSG1, RAB3GAP1,
VIP, TUBA8, UBR1, NR2F1, GAS1, FGF1, WNT5A, KLHL4, NPPB, EPGN, ATF3, ALB, WNT11, MESP1, OSR2, BLVRA, SLC9A6, ERAS, GPC5, LMNA, HSD3B1, HEY2, COL9A1, IGFBP1, EDN1,
JAG2, MRE11, FOXC2, PROK2, SMC1A, SOX2, DNAH9, VLDLR, LHX4, BHMT2, AKT3, MKLN1, FBN1, CALCA, HSPB9, FOXH1, VPS13B, NPHP1, HSD17B3, ZNF215, TSEN2, H2AC20, H2AC18, H2AC19, INSL6,
MYH4, ALG3, GHRL, CLNK, NEK1, GDF3, WDR35, IER3IP1, WDR45, IFT52, WNT8A, PNKP, GHRHR, GAD1, MEOX1, LIG3, SHBG, BHMT, FBN2, SKP1, ACE, GNRHR, TGFB2, CEP70, NECTIN2,
LHX3, NR3C1, HS6ST1, PINX1, KIF7, VANGL1, HDAC4, SMAD2, BMP10, DGCR2, DYM, CYP26B1, GPC3, NMT1, TBX19, AMER1, FGF9, B9D1, PROP1, FOLR1, F5, ALPP, GREM1, FUZ, HNRNPU,
ARL13B, DPM3, IKBKG, SSTR1, TNNT2, SNRPN, GOLPH3, BBOX1, ALPL, ATR, SSB, ATM, LEFTY2, MKX, ALPG, REN, FOXL2, ATRX, CHRFAM7A, CHST14, NES, KCTD13, MAFB, NPHP3, CPLX3,
PDLIM1, SLC35B2, WNT3A, TMEM231, DYNLT2, PVALB, TADA2A, CDK5, COL11A2, FOXF2, NELFA, CRK, DLG3, SOX11, LAX1, AVP, PTEN, ALX3, ERCC6, DMRT1, RARA, FBLN7, MYH3, EYA1, NSD2,
DNAH11, PLAT, TRPS1, HCCS, ELN, SLC9A7, PDGFC, BCOR, TLL1, F13A1, FGFRL1, RNF32, ESR1, SMC2, IGF1R, EP300, NCOA2, TBX6, RAD50, LMAN1L, ZC3H6, ZNF503-AS2, SLC25A25, FGF3, PTCH2,
SRD5A3, POU1F1, AP4E1, SMO, SULT2B1, CLTCL1, ZNF214, KCNQ1, CELSR1, NR0B1, SNX3, MYO1D, F3, BPNT2, ASB12, FKBP8, SHOX2, NUDT9, SLC25A19, SNED1, HOXA1, DISC1, BGLAP, MID1, RAI1,
ARMC8, SIX6, SMYD1, EPHB3, FLNB, CRH, HOXB5, LRP6, CRP, PER1, CBS, ARNT2, SNAP23, NF1, GAST, ETV5, HCN4, WDR19, PPP1R9B, CENPL, COL11A2P1, RUNX2, MED13, PPT1, DPM1,
HES3, TP53, STAMBP, CDH2, TF, KIF3A, UFD1, RPGRIP1L, TRAPPC9, FIBIN, MAPKBP1, MZT2A, MZT2B, CEP170, CFC1B, SEM1, FLVCR2, SEMA3A, SPRY1, PRSS23, L1CAM, SALL4, F2, GATA5, SLC19A1,
MAP4, TNNT3, SOSTDC1, NOS3, WNT8B, FOXC1, XRCC4, MAP2, CSH1, SOX4, CREBBP, FGF18, SEMA3C, MYH7, HOXB6, SOD2, KIF26B, DNAH8, LEFTY1, LEP, AKT1, PKDCC, CHSY1, CDKN1C, CECR2,
ITGA2, DSCAM, RAB23, AXIN2, HOXD10, DNTT, CYP17A1, MEIS2, CSH2, MYH1, TRMO, ZNF714, DCAF4L2, ZNF431, KIF5C, JARID2, GGN, ADAMTS20, TCTN3, TRARG1, GRAP, DYNC1H1, TCP10L2, SFTPB, LZTFL1,
PAX7, FANCL, DYRK1A, MAGOH, DCP2, ADH5, INSL5, B9D2, BNC2, RBM10, ADCY2, ITSN1, FOXA2, DSEL, DYNC2I1, NHEJ1, TAC3, DHH, NUP93, CIRBP, FARP2, ODAD2, KCNH2, BBS9, CFAP418,
DHX29, PLAAT2, TRHR, MLX, STS, NKX2-6, SRGAP3, FBXW4, ERCC8, RARG, IFT88, NKX2-1, KCNJ13, BMP3, RASGEF1B, ACTB, ADAMTSL2, HOXA11, TH, RAB3GAP2, DLX3, MEOX2, RSPH9, PLXNA2, ACTG1,
BUB1B, ALX1, SIX1, MAGOHB, F10, TAF2, ALG2, DEFB135, UNCX, RPL5, ITPK1, MIS12, GAPDH, PRMT9, COL23A1, AP4S1, FN1, TRAPPC10, PDGFRA, TSHB, HOXA3, RPS17, IGFBP2, FOXRED1, VSX2,
SNX6, TFAP2C, HBA2, TSHZ1, CALB2, PCDH18, COL11A1, GRID2, PARD6B, GRIN2B, AHI1, RXYLT1, GPC6, SPATA3, SERPINC1, PNPLA8, FGF17, RERE, FOXP2, MYF5, MTHFS, IFT172, BMPR2, DNAI2, HLX,
KAT6B, SPMIP3, CCDC73, DRC8, ZNF672, LRTM1, TNKS, TCP11L1, DEPDC7, PAK1IP1, DHFR, EXOC8, PTF1A, ANKS6, LIN7A, GSK3B, LRP2, SP8, TWIST1, SF3B4, F8, INPP5E, ABCA4, IGF2R, DCLK2,
EAPP, HOXA4, SSTR3, PAFAH1B3, CORT, PHF10, AEBP1, EXOSC3, AGO2, KDM2B, RIMS4, NRL, MPIG6B, PDE4D, KCNJ6, UBE2K, MYCN, ESR2, BRWD1, TNC, HTR5A, CFAP47, ATP6V1E1, ARMCX5, QSER1,
AP4B1, TNNI2, EFS, KIAA0586, CACNA1G, GFAP, CNTN4, ALG9, PHF6, VPS53, TUBG1, CHST8, MAPT, ENO2, CASP3, IL6, GH2, RPL11, FRAS1, HYDIN, PPY, MBTPS2, CALM1, G6PC3, IFT56,
RNF32-DT, CAMK1G, CFAP53, HIC2, GTF3C3, TBC1D32, CYP1A1, MGRN1, NPS, HHIP, DVL1, PCNA, LAMA2, FOLR2, ATP9B, MEMO1, CPB1, DPAGT1, ECI1, PER2, SEPTIN7P2, YIPF6, TACR3, HOMEZ, EVX2,
EDNRA, CDC27, LSS, NGF, CHST3, HSF4, ADH6, SDCCAG8, FREM1, PIDD1, DPH1, ARHGEF9, DHX38, ARHGAP11A, IFT140, INSR, ALDH1A3, EPHA7, SYP, ZNF302, ZNF599, DYNC2LI1, TRDMT1, PPP4R2, ZNF30,
NUDCD2, ZNF181, RTCB, TRAPPC8, AMHR2, BLOC1S2, TCN2, TMEM87B, CAT, ZNF462, SSR4, PIK3R2, DNAL4, EPC2, GAL, CALM3, PAFAH1B2, CALM2, TBCB, CDK19, HOXB7, NCAPG2, SETMAR, GRIN2A, EOMES,
DDX11L8, DDX11, PRKY, PAPSS2, MID1IP1, BCHE, MYL4, EFEMP2, HNF1B, MYOG, DNAAF1, ZNF519, CSTF3, ENOPH1, EXOC7, COX16, EBP, STAR, RPL35A, RALGAPA1, FAM120C, PERP, IGFALS, FGF7, MNS1,
KLF13, WNT2, DNAH14, DNAH12, DMRT2, PAH, FOXD3, VEGFA, WNT7B, SNAP25, SCG5, DPM2, SMAD5, FOXL1, TERT, BMP5, LINC01551, VSTM2B, GPRASP3, HAS2, NFATC1, BICD2, RBFOX1, COLQ, CDKN2A,
NOM1, NPAT, SMAD4, FLRT3, FHL1, TCP10L3, DPF1, PWP2, RPL10, DEFB134, TMEM184C, DTNA, NME1, SHROOM3, LETM1, ACTL6B, FGD1, RBFOX3, CREB1, RBP2, ADAM19, EPHB2, NAPG, MED10, RXFP4,
ERMARD, CCDC39, PLN, DRD2, CDT1, MAP2K1, DVL2, DAZ1, SLC17A5, DLX1, HSD3B2, ZNF536, HSD17B1P1, TSC2, MYL12B, ZFPM1, OR7E87P, SFTPC, NUFIP1, NOVA2, GOLGA6L2, SPRY2, OR4F29, ZNHIT3, MAP2K2,
CXCL8, FOXF1, CHDH, CCK, ESCO2, HMX1, SLC30A2, RYK, NME7, TTC21B, ADNP, RPS24, PCDH8, DYNC2I2, PHC1, AP4M1, MAP1LC3B2, GLB1L2, ESYT2, SEH1L, PRIMA1, ITFG1, CRKL, CHD1L, TMX3,
PLCL1, CAMK2G, SEC24B, EPS15L1, OCRL, COL6A2, UBB, PARP11, QARS, KCNE1, GPX1, COL3A1, NAT1, CDK5R1, KCNE2, FBXO28, LRP8, CAMK2B, ZWILCH, NSMF, ZNF335, CHD6, ADAMTS10, ZNF213, YAF2,
UBTD2, SMARCA4, CCDC102B, DAAM1, MYL3, KISS1R, SLURP1, SMC3, NECTIN4, KAT2A, GRB2, KCTD1, MTOR, TRMT10A, HOXC5, MMP2, OTX1, NDST1, PGRMC1, HEPACAM2, SLC35A3, GPC1, EFNB2, ZNF74, RARS1,
KCNJ8, NRAS, RXFP3, DMD, RLN1, HYLS1, CHD1, MGAT4C, MAMDC2, MTHFD2, HOMER2, NBAS, D2HGDH, UPF3B, ZFY, SLC6A15, STXBP1, COL9A2, DAZ2, HEPHL1, GABRA5, SEMA4G, PRKX, GPHN, EED,
SERAC1, SNAI1, PKD2, BAX, TNF, RARB, SCO2, CRISPLD1, SSTR4, SRPX2, MYL2, IGSF1, CHEK1, ACSS3, SNRPD3, IFT46, UBA52, ACTL6A, SMARCD3, POLL, UBE2QL1, BRD4, OR10K2, ATRNL1, RXRA,
RBM41, CACNA1C, MRTFB, MTARC1, WNT7A, H2AX, SLIT3, GDNF, CDH1, NLGN1, NR2E1, BDNF, PCMT1, RAD21, GGT1, LRRC10, ATE1, RPS27A, SPATA17, BANF1, HBA1, APOC2, KRAS, MED9, CPXCR1,
PIGW, GJC1, TREX1, ZNF236, A1BG, QDPR, PLAAT5, DKK1, FABP3, MBTPS1, HEY1, SUOX, TCTN2, PLK4, ZRANB3, PMM2, CLPS, TCTN1, GPX5, FGF12, DCLRE1C, MOCS1, HDGFL3, GPX4, SPATA12,
SRGAP2, SPRY4, COL4A1, EHMT1, ABCB6, MC1R, TYMS, NRBP2, PFN1, SHOX, ESCO1, NFASC, HIC1, DDX52, FOXI2, SDR16C5, SIX4, EXD2, ACVR2A, TBC1D20, RPL36, NSD1, PRKG2, RNMT, PRICKLE2,
ABCC9, DIO3, UBE2S, HEMK1, GPR27, FOXJ1, MYH2, PFN2, GHSR, VPREB1, DVL3, ZNF629, ZNF569, ZNF763, FST, ZNF501, GLMN, JAM3, GUK1, AP3B2, ZNF124, MED26, MALL, CCNQ, NSUN2,
SCN4B, BCS1L, DCTN2, CEP76, GLB1, TTI1, OPHN1, CD79A, ACTA2, SCN8A, VCL, MTHFD1L, ZNF407, COG6, PHAX, ERCC5, USP34, MYL1, NSF, AKAP8, GPRASP2, PFN4, SLC39A3, PHACTR4, PKD1,
SKI, ARRDC4, ZNF44, GREM2, PAPLN, PTPRS, HSD11B2, KDM6B, CALB1, UTP6, SIX2, ABCC8, RAB9B, GOT2, PTP4A1, XG, MT-ATP8, ZEB1, MEGF8, GPX6, MESP2, NRXN1, ASXL2, EN1, TPM1,
MAPK1, PTGDS, SMOC1, WNT9A, KIF27, SPHKAP, CYS1, KCTD10, KLHL2, CEP63, SUGT1, SUMO1, KIF1A, RLN3, HCN2, DMXL1, CHRNG, KATNAL1, BCL6B, WTAP, RYBP, THYN1, PGF, MSMO1, PDHA1,
SETD5, DLG1, MATN3, ACAN, LHX6, LAMC3, BCL2L11, CRHR1, IPPK, MOCS3, SPATA7, CENPE, CNTROB, HES7, ALLC, BSPRY, RAB18, SRD5A1, CNTNAP3, KIF11, PDZK1IP1, ESRP1, DOC2A, COA8, STX18,
PDE5A, JUN, SMAD7, CHM, VPS25, RPS26P6, DCDC1, RET, BOC, PGK1, ATP1A3, RAB33B, CRACR2A, EIF2S3, ADAM21, EMX1, GSTM1, COL1A2, SUSD6, STK32B, ST7, ZIC4, TRIM32, NPAS3, MARCHF2,
KDELR1, PLLP, IRX1, SNRNP70, SLC16A2, MYOD1, MTFMT, CCDC122, RAC3, SRPRB, DIPK2A, CDK11A, ELMOD2, COL26A1, TNNC2, KIFBP, KMT2B, ACTC1, HSPA12A, CALR, ZNF778, HSPA4, PROS1, PASK, CDH18,
RAC1, ACVR1B, PDS5B, IGFBP5, CYB5A, HOXD4, MYOCD, PIK3C2A, RPS14, ZBTB21, PRKDC, SLC39A9, LRATD1, AADACL3, SALL2, RBP1, WTIP, METAP1, LIAS, RER1, SERPINH1, SDK2, C12orf57, ZNF664, SMC5,
FZD1, SMAD3, ATP10A, CDC6, ICAM1, OR5K1, FBXO11, NEIL2, COMP, OR3A1, KCNA2, MAML3, NOX3, ASCL1, YARS1, NLE1, PAPPA, PIGN, RBBP8, RPS19, MYH9, HLA-DRB1, FGF14, TMEM70, H3-7,
ASH2L, SCNN1A, PVR, SNX13, CDKN1B, DRC5, RNF25, PPP1R14C, SMG6, PRICKLE1, SH3BGR, NXF3, CHD3, SMN1, ZCCHC14, ALDH2, DPCD, ZNF423, FBXL15, ELSPBP1, SPINT2, KL, SPRED1, EIF3CL, CYP11A1,
C1QBP, H3-3B, H3-3A, MFSD2A, GSTT4, LIMS1, CTTNBP2, ASPH, MAF, ACP6, GSTT1, SLN, MN1, CENPC, SRPK3, TPTE, PYGO1, PLEKHG3, SLC25A43, STAT5B, KIF5A, TIMP1, PRLH, SNTG2, LYVE1,
PBXIP1, SIVA1, ADCK2, NEUROD1, PCLAF, GTF2IRD1, ALDH3B2, LCK, HMGN3, DUX4L4, DUX4L9, GOLGB1, ANXA6, OPLAH, PEBP1, PDS5A, TAC1, INSC, IRS1, DYNLRB1, ARL3, RIMS3, UBC, HMGA2, NEUROG2,
FLAD1, GFM2, AKAP5, CRIP3, GOSR2, CIBAR1, DSC3, TIMP2, MMP9, PLAGL1, TSPAN9, TGS1, CDC42, MS4A2, ZW10, SLC7A4, GCSH, TGFBR3, TAP1, CDK2AP2, DNAJB4, CDC45, MEGF9, MAPRE3, OR13H1,
MASP1, NETO1, DPF3, CA2, SCAND3, ZNF436, SMARCB1, SCN3A, CST7, FOXM1, HSD17B7, FOXN1, PSAT1, NUMB, PDE1A, GPRASP1, NDUFAB1, CST3, FBXW11, RPS26, HSPA13, SMARCA2, PAPOLG, SYNJ2, ACAP3,
INA, SERPINE1, UBR5, PRKACA, PTPN3, POLR1C, PRCP, UBXN11, CCN2, AFDN, IGLV3-10, CLIP1, PRKN, SLCO2A1, NPHP4, NUFIP2, CHGA, TUBB6, MLN, S100B, ZNF385B, CCP110, LATS1, PDE4A, CRAT,
MEGF6, ADSL, EXT1, CELF2, ZBTB12, HOXB8, IQCB1, PBX3, MDC1, KRT18, INHA, PCOLCE2, CD34, KREMEN2, SRSF5, ADCY8, HS6ST3, CYP21A2, SMOX, OFCC1, CCDC50, BIN2, ACVRL1, YIPF1, PLXNB2,
TTC28, ATOH7, BRCA1, MYH11, ZKSCAN7, RORA, KMT2A, HES5, WNT16, PLPP1, AKR1D1, KAZALD1, SAMHD1, SEMA3D, ADH1B, ISL2, LEPR, SNRPA1, PRRC2A, AMIGO2, POR, ALDH7A1, ZNF189, NNMT, AUTS2,
GAD2, NUAK2, COG7, NFYC, GSTA2, TCF4, SUFU, TPM2, NBPF1, SCLT1, NGLY1, REST, SLC25A40, IL10, VIPR2, KCNJ2, ACER3, TULP3, BMP2K, SV2C, PAK3, SAP18, DNM3, SLC25A5, CHN1,
MPP3, PITPNB, RXRB, RAB33A, ZMYND10, BOLA3, DNAH1, SPAG17, GLDC, SALL3, RFX3, C1orf174, WIPI1, PKD1L1, RANBP17, CDS2, ETV2, RFX4, CPM, CCDC40, DNAAF11, DMGDH, GLOD4, ALG12, ADRA1B,
PCYT1A, RSPH4A, TMCC1, GLRX5, CHRND, HEMGN, SLC39A1, CNP, OTP, DUSP22, SERPINE2, RNASET2, ACVR1C, SPAG16, ACSS1, ANKRD6, RECQL4, ADRA1A, RNF34, NME8, ZC3H13, TESC, ARL2BP, TTC3, FILIP1L,
DHCR24, BANP, SGMS2, FA2H, ADH7, GALNS, NEK9, CTC1, ARL2, SPAG6, RPGR, TNPO1, CUX2, PLAAT3, WNT10A, LIM2, SEMA5A, SLC30A5, MYH14

Set: physical disorder
A disease that has_material_basis_in a genetic abnormality, error with embryonic development, infection or compromised intrauterine environment. (Human Disease Ontology, DOID_0080015)
